# g1

Organism: Caenorhabditis elegans
Source: WormBase anatomy annotations
Further genes annotated only to more specific terms: 488

pharyngeal gland cell.

Genes expressed here (8):
- chs-2 (Chitin synthase chs-2;chitin synthase): WBPaper00004881
- F59B2.12 (uncharacterized protein): WBPaper00002319
- kel-1 (BTB domain-containing protein): WBPaper00003638
- pezo-1 (Piezo-type mechanosensitive ion channel component 1): WBPaper00062438
- pqn-8 (Prion-like-(Q/N-rich) domain-bearing protein 8): WBPaper00005281
- rsef-1 (Ras and EF-hand domain-containing protein homolog): WBPaper00005281
- wrt-3 (Warthog protein 3): WBPaper00003717
- ztf-11 (Zinc finger protein ztf-11): WBPaper00005281

Identifier: WBbt:0003712
Parent terms: is a pharyngeal gland cell; part of terminal bulb
Child terms with annotated genes: g1AL (492)
